Organism: Caenorhabditis elegans
Source: Alliance of Genome Resources disease annotations
Evidence codes: IEA electronic annotation

Associated genes (6):
- C35A11.4 (Major facilitator superfamily (MFS) profile domain-containing protein): implicated via orthology, IEA based on SLC2A1 (Hsa)
- F13B12.2 (Major facilitator superfamily (MFS) profile domain-containing protein): implicated via orthology, IEA based on SLC2A1 (Hsa)
- F53H8.3 (Major facilitator superfamily (MFS) profile domain-containing protein): implicated via orthology, IEA based on SLC2A1 (Hsa)
- fdgt-1 (Facilitated glucose transporter protein 1): implicated via orthology, IEA based on SLC2A1 (Hsa)
- K08F9.1 (Major facilitator superfamily (MFS) profile domain-containing protein): implicated via orthology, IEA based on SLC2A1 (Hsa)
- R09B5.11 (Facilitated glucose transporter homolog): implicated via orthology, IEA based on SLC2A1 (Hsa)

Disease: glucose transporter type 1 deficiency syndrome 2
A dystonia characterized by paroxysmal exercise-induced dyskinesia involving transient abnormal involuntary movements in the exercised limbs that has material basis in heterozygous mutation in the SLC2A1 gene on chromosome 1p34.
Identifier: DOID:0090045
Synonyms: childhood-onset GLUT1 deficiency syndrome 2; dystonia 18; DYT18; GLUT1 deficiency syndrome 2; GLUT1DS2; PAROXYSMAL EXERCISE-INDUCED DYSKINESIA WITH OR WITHOUT EPILEPSY AND/OR HEMOLYTIC ANEMIA
Parent terms: is a autosomal dominant disease; is a glucose transporter type 1 deficiency syndrome; is a dystonia
